Organism: Sus scrofa
Source: Gene Ontology annotations
Aspect: molecular function
Evidence codes: IBA biological aspect of ancestor; IEA electronic annotation

Genes annotated directly (3):
- DDRGK1 (DDRGK domain containing 1): enables, IEA
- SAYSD1 (SAYSVFN motif domain containing 1): enables, IBA; IEA
- STK38 (serine/threonine kinase 38): enables, IEA

GO term: UFM1-modified protein reader activity
A molecular adaptor recognizes and binds a target protein containing a UFM1 modification and brings the target protein into contact with another protein to allow those proteins to function in a coordinated way.
Identifier: GO:0141185
Synonyms: UFM1 modified protein reader activity; UFM1-dependent protein binding
Parent terms: is a ubiquitin-like protein reader activity
